hypoalbuminemia
Homo sapiens, Harmonizome dataset HPO Gene-Disease Associations

Reduction in the concentration of albumin in the blood. (Human Phenotype Ontology, HP_0003073)

Link: http://compbio.charite.de/hpoweb/showterm?id=HP:0003073
Set type: phenotype
Association: gene-phenotype associations by mapping disease genes to disease phenotypes
Measurement: association by data aggregation

Genes (20):
ACTN4 APTX ARHGDIA B2M BMPR1A CCBE1 COQ8B DGAT1 DGUOK MPI MYO1E NPHS1 NPHS2 PLCE1 PMM2 PRF1 PTPRO SAR1B SKIC3 SMAD4
